16818640-Table1
Homo sapiens, Harmonizome dataset GeneSigDB Published Gene Signatures

Study: PMID:16818640
Link: http://genesigdb.org/genesigdb/signaturedetail.jsp?signatureId=16818640-Table1
Set type: PubMedID
Association: gene-PubMedID associations by PubMedID of publication reporting gene signature
Measurement: association by data aggregation

Genes (56):
ACAA2 ADGRB2 ADRB2 BCL2 BDKRB1 BIRC3 BMAL1 CCL26 CDKN1A CITED2 CXCR4 DKK1 DUSP1 DUSP5 FGFR3 FKBP1B FOS FZD4 GDF11 GFPT2 GNAO1 HDAC3 HTR4 IGF2 IL13RA2
IL23A INHBE ITGA6 ITGB4 JAG1 KCNQ2 LTC4S MAP2K6 MAP3K5 MKNK1 MKNK2 NEDD4L PAK6 PCDH10 PDGFRL PIK3R3 PLA2G4A PLAT PLCD1 PLCL1 RGS10 S100A2 SERPINB2 SFRP1 SIRT4
SLC1A3 SNCB STAT4 STMN4 TIGAR TLN2
